Relations of Homo sapiens LIN7A in curated interaction databases, through Pathway Commons

LIN7A interacts with ABCA1 (HPRD) [PMID 16192278]; ADGRB1 (BioGRID) [PMID 23782696]; ADRA1D (IntAct) [PMID 26617989]; AMOT (IntAct/BioGRID) [PMID 19615732]; APBA1 (BioGRID/HPRD) [PMID 14960569, 15024025, 33961781]; APP (BioGRID) [PMID 21832049]; BAIAP2 (HPRD) [PMID 14596909]; BCAR1 (BioGRID) [PMID 33001583]; CADM1 (IntAct/BioGRID) [PMID 24366813]; CALM1 (BioGRID) [PMID 35271311]; CALM2 (BioGRID) [PMID 35271311]; CALM3 (BioGRID) [PMID 35271311]; CAPZB (BioGRID) [PMID 35271311]; CASK (IntAct/BioGRID/HPRD) [PMID 9753324, 14960569, 15024025, 16688213, 24366813, 25416956 and 2 more]; CD81 (IntAct) [PMID 32900848]; CDA (IntAct/BioGRID) [PMID 28514442, 33961781]; CFTR (IntAct) [PMID 36012204]; CHRD (IntAct/BioGRID) [PMID 32296183]; CTTN (BioGRID) [PMID 35271311]; DLG1 (IntAct/BioGRID/HPRD) [PMID 14960569, 15024025, 24366813]; DLG2 (HPRD) [PMID 9753324]; DLG3 (HPRD) [PMID 9753324]; DLG4 (BioGRID/HPRD) [PMID 10341223]; DLGAP4 (BioGRID) [PMID 33961781]; DNAJC5 (IntAct/BioGRID) [PMID 29997244].
LIN7A interacts with ECM1 (IntAct/BioGRID) [PMID 32296183]; EPB41L2 (IntAct/BioGRID) [PMID 24366813]; EPB41L5 (BioGRID) [PMID 33961781]; FAM9B (IntAct/BioGRID) [PMID 25416956]; FBXL19 (BioGRID) [PMID 33961781]; GABARAPL2 (IntAct) [PMID 20562859]; GOLGA2 (IntAct/BioGRID) [PMID 25416956]; GRIN2B (BioGRID/HPRD) [PMID 10341223]; GUCY1A2 (IntAct/BioGRID) [PMID 24366813]; GUCY1B1 (IntAct/BioGRID) [PMID 24366813]; KCNJ12 (BioGRID/HPRD) [PMID 14960569, 15024025]; KCNJ2 (IntAct) [PMID 32541000]; KCNJ4 (BioGRID/HPRD) [PMID 14960569]; LIN7C (HPRD) [PMID 14960569]; MAGEA9 (BioGRID) [PMID 33961781]; MAGEA9B (BioGRID) [PMID 33961781]; MAPT (IntAct) [PMID 35063084]; MDFI (IntAct/BioGRID) [PMID 32296183]; MINDY3 (BioGRID) [PMID 26186194]; MPDZ (IntAct/BioGRID) [PMID 24366813, 33961781]; MPP2 (IntAct/BioGRID) [PMID 24366813, 25416956, 28514442, 31515488, 32296183, 33961781]; MPP3 (IntAct/BioGRID) [PMID 25416956, 32296183]; MPP7 (IntAct/BioGRID) [PMID 24366813, 32296183]; MTMR2 (BioGRID) [PMID 28675297]; NOTCH2NLA (IntAct/BioGRID) [PMID 25416956].
LIN7A interacts with NSUN2 (IntAct/BioGRID) [PMID 28514442, 33961781]; OSGEP (BioGRID) [PMID 33961781]; PALS1 (IntAct/BioGRID/HPRD) [PMID 10753959, 23718855, 24366813, 25416956, 28514442, 31515488 and 2 more]; PALS2 (IntAct/BioGRID/HPRD) [PMID 10753959, 11311936, 24366813, 32296183]; PATJ (IntAct/BioGRID) [PMID 24366813, 28514442]; PIP4K2B (IntAct/BioGRID) [PMID 24366813]; PXDC1 (IntAct/BioGRID) [PMID 24366813]; RAC1 (BioGRID) [PMID 31871319]; RECQL4 (BioGRID) [PMID 29229926]; SLC20A1 (IntAct/BioGRID) [PMID 24366813, 28514442, 33961781]; SLC6A12 (HPRD) [PMID 10228153]; SNTB2 (IntAct/BioGRID) [PMID 24366813]; ZYX (IntAct/BioGRID) [PMID 25416956].
LIN7A is in a complex with APBA1 (IntAct/CORUM) [PMID 10846156, 11865057, 14681455, 15863617]; CASK (IntAct/CORUM) [PMID 10846156, 11865057, 14681455, 15863617]; DLG1 (CORUM) [PMID 11865057, 17237226]; MPP7 (CORUM) [PMID 17237226]; PALS2 (CORUM) [PMID 11311936].